# calpain complex

Organism: Homo sapiens
Source: Gene Ontology annotations
Aspect: cellular component
Evidence codes: IBA biological aspect of ancestor; IPI physical interaction

A calcium-dependent protease complex that processes its substrate by limited proteolysis rather than degrading it. In some cases limited proteolysis is required for the activation of its substrate.

Genes annotated directly (3):
- CAPN2 (calpain 2): part of, IPI PMID:10639123
- CAPNS1 (calpain small subunit 1): part of, IPI PMID:10639123; IBA
- CAPNS2 (calpain small subunit 2): part of, IBA

Identifier: GO:0110158
Parent terms: is a caspase complex; part of cytoplasm
